Organism: Homo sapiens
Source: miEAA, TransmiR Transcription factors precursor

microRNAs (339):
hsa-mir-1281, hsa-mir-7705, hsa-mir-4802, hsa-mir-10394, hsa-mir-6797, hsa-mir-6803, hsa-mir-6775, hsa-mir-6804, hsa-mir-12136, hsa-mir-5087, hsa-mir-6515, hsa-mir-6835, hsa-mir-6732, hsa-mir-3138, hsa-mir-153-1, hsa-mir-941-3, hsa-mir-762, hsa-mir-6529, hsa-mir-5004, hsa-mir-3198-1, hsa-mir-3912, hsa-mir-3184, hsa-mir-20a, hsa-mir-6877, hsa-mir-6806,
hsa-mir-6516, hsa-mir-6779, hsa-mir-181c, hsa-mir-6129, hsa-mir-6076, hsa-mir-6731, hsa-mir-941-2, hsa-mir-941-1, hsa-mir-616, hsa-mir-107, hsa-mir-3942, hsa-mir-139, hsa-mir-4751, hsa-mir-21, hsa-mir-6741, hsa-mir-4673, hsa-mir-4489, hsa-mir-6848, hsa-mir-3975, hsa-mir-3662, hsa-mir-4732, hsa-mir-210, hsa-mir-8082, hsa-mir-146a, hsa-mir-3190,
hsa-mir-4315-1, hsa-mir-4440, hsa-mir-639, hsa-mir-4642, hsa-mir-630, hsa-mir-3910-2, hsa-mir-612, hsa-mir-6748, hsa-mir-6859-3, hsa-mir-3115, hsa-mir-29c, hsa-mir-6805, hsa-mir-3913-1, hsa-mir-4493, hsa-mir-6871, hsa-mir-4425, hsa-mir-4727, hsa-mir-571, hsa-mir-4434, hsa-mir-4799, hsa-mir-4487, hsa-mir-16-2, hsa-mir-4771-2, hsa-mir-1243, hsa-mir-2909,
hsa-mir-6132, hsa-mir-10522, hsa-mir-4422, hsa-mir-6821, hsa-mir-8075, hsa-mir-6733, hsa-mir-3684, hsa-mir-6886, hsa-mir-5585, hsa-mir-586, hsa-mir-4523, hsa-mir-4639, hsa-mir-92a-1, hsa-mir-1291, hsa-mir-4804, hsa-mir-1248, hsa-mir-4308, hsa-mir-1204, hsa-mir-4449, hsa-mir-647, hsa-mir-4295, hsa-mir-659, hsa-mir-10393, hsa-mir-151a, hsa-mir-1302-11,
hsa-mir-1343, hsa-mir-548aw, hsa-mir-4512, hsa-mir-4706, hsa-mir-4723, hsa-mir-6857, hsa-mir-4482, hsa-mir-4511, hsa-mir-186, hsa-mir-1304, hsa-mir-5697, hsa-mir-6765, hsa-mir-5006, hsa-mir-3128, hsa-mir-939, hsa-mir-6754, hsa-mir-1244-1, hsa-mir-8070, hsa-mir-1293, hsa-mir-4539, hsa-mir-3681, hsa-mir-4441, hsa-mir-4683, hsa-mir-6751, hsa-mir-6852,
hsa-mir-1273h, hsa-mir-198, hsa-mir-1307, hsa-mir-451a, hsa-mir-6090, hsa-mir-10397, hsa-mir-5009, hsa-mir-761, hsa-mir-1539, hsa-mir-4742, hsa-mir-181b-2, hsa-mir-6501, hsa-mir-301a, hsa-mir-548p, hsa-mir-4782, hsa-mir-6881, hsa-mir-3191, hsa-mir-423, hsa-mir-19b-1, hsa-mir-6832, hsa-mir-4439, hsa-mir-6839, hsa-mir-4513, hsa-mir-3945, hsa-mir-661,
hsa-mir-4659a, hsa-mir-10396a, hsa-mir-103a-1, hsa-mir-3913-2, hsa-mir-5571, hsa-mir-499a, hsa-mir-15a, hsa-mir-6783, hsa-mir-564, hsa-mir-3198-2, hsa-mir-4522, hsa-mir-5787, hsa-mir-623, hsa-mir-6728, hsa-mir-6070, hsa-mir-6080, hsa-mir-181a-2, hsa-mir-6823, hsa-let-7g, hsa-mir-33a, hsa-mir-3651, hsa-mir-555, hsa-mir-6866, hsa-mir-636, hsa-mir-200c,
hsa-mir-18a, hsa-mir-6766, hsa-mir-588, hsa-mir-7107, hsa-mir-22, hsa-mir-4477b, hsa-mir-30c-1, hsa-mir-10392, hsa-mir-6077, hsa-mir-4506, hsa-mir-581, hsa-mir-2355, hsa-mir-3064, hsa-mir-5695, hsa-mir-5091, hsa-mir-6838, hsa-mir-6798, hsa-mir-4530, hsa-let-7i, hsa-mir-12119, hsa-mir-6895, hsa-mir-1296, hsa-mir-611, hsa-mir-4651, hsa-mir-3157,
hsa-mir-4538, hsa-mir-5194, hsa-mir-4485, hsa-mir-4519, hsa-mir-6853, hsa-mir-4754, hsa-mir-4660, hsa-mir-4537, hsa-mir-4477a, hsa-mir-1294, hsa-mir-12126, hsa-mir-1302-2, hsa-mir-1302-4, hsa-mir-3130-2, hsa-mir-619, hsa-mir-15b, hsa-mir-3615, hsa-mir-7845, hsa-mir-6812, hsa-mir-6891, hsa-mir-454, hsa-mir-641, hsa-mir-320b-2, hsa-mir-6774, hsa-mir-6802,
hsa-mir-4755, hsa-mir-5001, hsa-mir-1292, hsa-mir-492, hsa-mir-330, hsa-mir-4738, hsa-mir-5094, hsa-mir-1914, hsa-mir-3648-2, hsa-mir-1200, hsa-mir-155, hsa-mir-7-1, hsa-mir-5690, hsa-mir-9-2, hsa-mir-3917, hsa-mir-320a, hsa-mir-6849, hsa-mir-1288, hsa-mir-5700, hsa-mir-4254, hsa-mir-629, hsa-mir-4666a, hsa-mir-191, hsa-mir-3143, hsa-mir-4761,
hsa-mir-140, hsa-mir-6746, hsa-mir-937, hsa-mir-4779, hsa-mir-8072, hsa-mir-4736, hsa-mir-12130, hsa-mir-3121, hsa-mir-5195, hsa-mir-941-4, hsa-mir-141, hsa-mir-29b-2, hsa-mir-1843, hsa-mir-6781, hsa-mir-6825, hsa-mir-3160-1, hsa-mir-30e, hsa-mir-6850, hsa-mir-3529, hsa-mir-3153, hsa-mir-6762, hsa-mir-940, hsa-mir-569, hsa-mir-5584, hsa-mir-590,
hsa-mir-933, hsa-mir-1285-1, hsa-mir-6870, hsa-mir-6883, hsa-mir-1302-10, hsa-mir-3150a, hsa-mir-4515, hsa-mir-4674, hsa-mir-5188, hsa-mir-425, hsa-mir-6787, hsa-mir-3677, hsa-mir-1234, hsa-mir-3667, hsa-mir-6784, hsa-mir-19a, hsa-mir-7847, hsa-mir-16-1, hsa-mir-663a, hsa-mir-5047, hsa-mir-6894, hsa-mir-3146, hsa-mir-3614, hsa-mir-6840, hsa-mir-921,
hsa-mir-6755, hsa-mir-17, hsa-mir-658, hsa-mir-4644, hsa-mir-2467, hsa-mir-6859-1, hsa-mir-4518, hsa-mir-7111, hsa-mir-181d, hsa-mir-6729, hsa-mir-4496, hsa-mir-1271, hsa-mir-3652, hsa-mir-3611, hsa-mir-548d-1, hsa-mir-324, hsa-mir-3188, hsa-mir-6878, hsa-mir-4657, hsa-mir-6125, hsa-mir-544b, hsa-mir-1909, hsa-mir-4712, hsa-mir-3142, hsa-mir-144,
hsa-mir-4507, hsa-mir-4448, hsa-mir-6807, hsa-mir-6514, hsa-mir-7106, hsa-mir-1302-3, hsa-mir-3175, hsa-mir-4703, hsa-mir-558, hsa-mir-6844, hsa-mir-4659b, hsa-mir-941-5, hsa-mir-5692c-2, hsa-mir-3675

microRNA set: POU2F2
